Organism: Homo sapiens
Source: DisGeNET, all sources
Class: Mental or Behavioral Dysfunction

Score 0.3 or more (1):
UTS2

Score 0.1 to 0.3 (8):
FXR1, SOX2-OT, BDNF, FLNB, RASGRF2, SLC6A4, ABCG1, ATP8A2

Score below 0.1, mostly text-mined (124):
OPN1SW, KRT7, MCL1, TAL1, SCLY, COMT, HTR2A, LEP, GPCPD1, BED, DRD2, NR3C1, NTRK2, HTR2C, MC4R, OXTR, HDAC4, WASF2, FTO, CRH, CRHR1, DRD4, GH1, GHSR, HTR1D,
NPY, SLC6A3, SNCA, WASF1, WASF3, GHRL, TPH2, LINC02210-CRHR1, SERPINA3, ACTG1, ACTG2, AGRP, ARSD, CCKAR, CNR2, CNTF, CNTFR, CRHR2, CUX1, CYP2D6, DBT, DLX4, DMD, DPP4, EIF4EBP1,
ELK3, ESR1, ESRRA, GABBR1, GAD1, GCG, GHRH, GLP1R, GRIK3, HCLS1, HCRT, HMOX1, HTR1B, IGF1, IGF2, IGFBP2, IK, IL1B, IL2, IL2RB, IL6, NR3C2, MMP9, MOS, NGF,
NHS, NNAT, NPY5R, NRAS, NTRK1, NTRK3, NTS, OPRD1, PPARA, PRL, PSMB6, SHBG, ELOC, TCF3, THAS, TNF, TNFRSF1B, VGF, BEST1, YY1, BAS, USP9X, DYRK3, KHSRP, FHL5,
BAG3, CLOCK, CARTPT, PSIP1, ACOT7, PART1, SIGLEC7, PCSK1N, DLL1, RXFP3, SPX, EBPL, RLN3, OR2AG1, C9orf72, NEGR1, ACTBL2, SMIM20, POTEKP, BDNF-AS, MBOAT4, POTEM, ERICD, LOC110806262

Disease: Eating Disorders
UMLS: C0013473
